Organism: Rattus norvegicus
Source: Rat Genome Database disease ontology annotations
Evidence codes: ISO sequence orthology

Genes annotated directly (6):
- Ifih1 (interferon induced with helicase C domain 1): ISO PMID:24173226
- Lcn2 (lipocalin 2): ISO PMID:24173226
- Rig1 (RNA sensor RIG-1): ISO PMID:24173226
- Rnasel (ribonuclease L): disease progression, ISO PMID:16809306
- Sting1 (stimulator of interferon response cGAMP interactor 1): severity, ISO PMID:31415679
- Tlr3 (toll-like receptor 3): ISO PMID:24173226

Disease: West Nile encephalitis
A viral infectious disease that results in inflammation located in brain, has material basis in West Nile virus (Orthoflavivirus nilense), which is transmitted by Culex, Aedes, or Anopheles species of mosquitoes. The infection has symptom high fever, has symptom headache, has symptom neck stiffness, has symptom stupor, has symptom disorientation, has symptom coma, has symptom tremors, has symptom convulsions, has symptom muscle weakness, has symptom vision loss, has symptom numbness, and has symptom paralysis.
Identifier: DOID:2365
Synonyms: West Nile fever encephalitis; West Nile fever with encephalitis
Parent terms: is a West Nile fever
